Phenotype: Aplasia/Hypoplasia of the mandible
Species: Homo sapiens
Database: Human Phenotype Ontology gene annotations
Description: Absence or underdevelopment of the mandible.
Identifier: HP:0009118
Parent terms: is a Abnormal mandible morphology; is a Aplasia/Hypoplasia involving bones of the skull
Child terms with annotated genes: Micrognathia (887); Mandibular aplasia (13)
Further genes annotated only to more specific terms: 884

Genes with this phenotype in their diseases (5):
- EXT1 (exostosin glycosyltransferase 1): Trichorhinophalangeal syndrome type 2 (ORPHA:502, frequent)
- TCTN3 (tectonic family member 3): Orofaciodigital syndrome type 4 (ORPHA:2753, very frequent)
- TRPS1 (transcriptional repressor GATA binding 1): Trichorhinophalangeal syndrome type 2 (ORPHA:502, frequent)
- RAD21 (RAD21 cohesin complex component): Trichorhinophalangeal syndrome type 2 (ORPHA:502, frequent)
- FGFR3 (fibroblast growth factor receptor 3): Severe achondroplasia-developmental delay-acanthosis nigricans syndrome (ORPHA:85165, very frequent)
